# multivesicular body

Organism: Gallus gallus
Source: Gene Ontology annotations
Aspect: cellular component
Evidence codes: IBA biological aspect of ancestor; IEA electronic annotation; ISS sequence or structural similarity

A type of endosome in which regions of the limiting endosomal membrane invaginate to form internal vesicles; membrane proteins that enter the internal vesicles are sequestered from the cytoplasm.

Genes annotated directly (2):
- SORL1 (sortilin related receptor 1): located in, IEA; ISS
- TPT1 (tumor protein, translationally-controlled 1): located in, ISS

Genes annotated directly: is active in, IBA (14):
CHMP4C, SFTPA2, MBL2, VTA1, CHMP1A, CHMP2A, CHMP7, SFTPA1, CHMP3, CHMP5, CHMP6, CHMP1B, CHMP2B, CHMP4B

Genes annotated directly: located in, IEA (13):
- ECPAS (Ecm29 proteasome adaptor and scaffold)
- PRKAR1A (protein kinase cAMP-dependent type I regulatory subunit alpha)
- ATP13A2 (ATPase 13A2)
- NEDD4 (NEDD4 E3 ubiquitin protein ligase)
- STEAP3 (STEAP3 metalloreductase)
- CD63 (CD63 molecule)
- NEDD4L (NEDD4 like E3 ubiquitin protein ligase)
- CD74 (CD74 molecule)
- RAB11A (RAB11A, member RAS oncogene family)
- LAMP1 (lysosomal associated membrane protein 1)
- CST7 (cystatin F)
- BACE1 (beta-secretase 1)
- GFRA1 (GDNF family receptor alpha 1)

Further genes annotated to more specific terms (11):
ABCB6, BLOC1S6, EGFR, HGS, HMP19, LAPTM4B, LRRK2, NSG1, PMEL, SLC9A8, TMEM9

Identifier: GO:0005771
Synonyms: multivesicular endosome; MVB; MVE
Parent terms: is a late endosome
Child terms with annotated genes: multivesicular body membrane (18); multivesicular body, internal vesicle (5)
